L-ascorbic acid transmembrane transporter activity
Mus musculus, Gene Ontology annotations

Enables the transfer of L-ascorbate from one side of a membrane to the other. L-ascorbate, (2R)-2-[(1S)-1,2-dihydroxyethyl]-4-hydroxy-5-oxo-2,5-dihydrofuran-3-olate, is vitamin C and has co-factor and anti-oxidant activities in many species.

Identifier: GO:0015229
Synonyms: L-ascorbate transporter activity; vitamin C transporter activity
Parent terms: is a monosaccharide transmembrane transporter activity; is a carboxylic acid transmembrane transporter activity; is a vitamin transmembrane transporter activity
Aspect: molecular function
Evidence codes: IBA biological aspect of ancestor; IDA direct assay; IEA electronic annotation; IMP mutant phenotype; ISO sequence orthology

Genes annotated directly (2):
- Slc23a2 (solute carrier family 23 (nucleobase transporters), member 2): enables, IMP PMID:15333707; IDA PMID:18668520; IBA; ISO; 1 more
- Slc23a1 (solute carrier family 23 (nucleobase transporters), member 1): enables, IMP PMID:11984597; IDA PMID:15333707; IDA PMID:18668520; IBA; 2 more
